Organism: Homo sapiens
Source: miEAA, miRPathDB Reactome mature

microRNAs (29):
- hsa-miR-6822-3p
- hsa-miR-146a-3p
- hsa-miR-3940-5p
- hsa-miR-6745
- hsa-miR-98-5p
- hsa-miR-1276
- hsa-miR-363-5p
- hsa-miR-629-5p
- hsa-miR-34a-5p
- hsa-miR-100-5p
- hsa-miR-1293
- hsa-miR-4507
- hsa-miR-6793-5p
- hsa-miR-138-5p
- hsa-miR-5693
- hsa-miR-6766-5p
- hsa-miR-6756-5p
- hsa-miR-3935
- hsa-miR-6748-5p
- hsa-miR-4483
- hsa-miR-8057
- hsa-miR-186-5p
- hsa-miR-652-3p
- hsa-miR-5004-3p
- hsa-miR-1306-3p
- hsa-miR-4766-5p
- hsa-miR-760
- hsa-miR-6839-3p
- hsa-miR-6802-5p

microRNA set: RNA Polymerase I Promoter Escape
